Organism: Mus musculus
Source: TFLink, small- and large-scale evidence (part 3 of 3)

Targets, continued:
Drc2, Fxyd3, Rpl35a, Usp45, Uhrf1, Cryzl2, Ankrd50, Cnot11, Sesn2, Utp6, Csgalnact2, Ddx49, Psme4, Snapc4, Prdm11, Mroh6, Harbi1, Slc20a2, Fyb2, Tcerg1l, Zfp148, Odf4, Themis2, Prxl2a, 1810024B03Rik,
Tmem200c, Bivm, Fasn, Ikbkg, Cfap47, Dnah7c, Adamts16, Bad, Fgfr2, Ifnar1, S1pr5, Cyb5r4, Hnrnpul1, Rhob, Atg101, Rhoq, Rbm28, Srsf6, Rbm5, Cnn3, Padi2, Gabarapl2, Saxo4, Trim71, Gmfg,
Rnasel, Odc1, Kcnj8, Ik, Mfsd2b, AI854703, Lrrc20, Nipal3, Spag16, Obsl1, Anxa2r2, Tnxb, Phf1, Rala, Kmt2e, Klhl5, Impdh2, Rbbp4, Ppp1r1a, Ankrd13a, Tub, Irf1, Slx1b, Stk16, Ptch1,
Larp4b, Tcn2, Itgav, Cdt1, Pabpc4l, Arfrp1, Ndrg1, Rasal2, Nol4, Uqcc6, Disp2, Meltf, Lgmn, Entpd3, Rbm39, Pik3ca, Sgtb, Ptprj, Selenop, Sgsh, Pld5, Tchp, Nek1, Dpm2, Mmp25,
Larp4, Spaca6, Alx1, Wdhd1, Grik5, Bcl2, Was, Zfp641, Il1r2, Inha, Gata3un, Dnhd1, Trim24, Cwf19l1, Nup160, Crisp2, Them4, Nprl2, Atp5mc3, Ddhd1, Klhdc8b, Creb3l4, Shisa7, Entr1, Sec24c,
Eda, Mmp16, Paip2b, Ggt1, Nacc1, Cenpu, Mlana, Hdac5, Barx1, Mageb16, Prkn, Raph1, Prkaa2, Mcee, Lgi3, Scamp3, Fzd8, Col15a1, Ube2d2a, Trafd1, Wdfy1, Rab17, Ets2, Wdr25, Megf11,
Adgrb2, Csnk1d, Naf1, Pla2g10, Mrtfa, Gtf2ird1, Ppil1, Mapk8ip2, Saxo2, Gm28557, Sgo1, Wdr26, Btf3l4, Gpr108, Ccdc90b, Slc38a3, Serac1, Prkce, Gpsm1, Glul, Ptpn3, Fam193a, Ccdc60, Whr1, Ntf3,
Aqp9, Cfap221, Npm1, Zbed3, Tmem269, Zdhhc7, Zfp799, Fryl, Ecd, Uxs1, Brd2, Epas1, Rtl5, Crtap, Igsf11, Vars2, Il11ra1, Tpd52, Commd9, Gemin8, Bysl, Rrbp1, Acvr1c, Cela2a, Neu2,
Npff, Lgi2, Rnf4, Ldha, Cd248, Ntn1, Lzic, Plod2, Pigk, Khdc1a, Scoc, Zfp369, Azin2, Faf1, Cd59b, Rtcb, Slc29a1, Crx, Slc6a20b, Adam11, Cdca4, Myo5c, Ackr3, Ipmk, Zfp871,
Pla2g6, Zbtb4, Tex10, Coa7, Usf3, Ube2n, Ginm1, Arhgef2, Zfp580, Fam120a, Ube2j1, Riiad1, Npnt, Anks1, Maoa, Cd82, Cplane2, Vac14, Exosc9, Pcdh7, Ddx55, Eras, Crls1, Skap2, Zfpm2,
Vezf1, Zfp652, Lrat, Ikbkb, Phb1, Rorb, Tamalin, Rpl32, Atf6b, Rdh10, Mien1, Tnk1, Ptma, B3galt4, Cyrib, Galnt7, Cdh6, Sfxn4, Serhl, Dgkh, Gcfc2, Pds5b, Tent5d, Rfx3, Ypel3,
Ube2ql1, Rnf220, Ppp1r3b, Mcph1, Sdc2, Mtfp1, Kmt5a, Caly, Mbnl1, Dennd6a, Ppil6, Mrps18b, Col5a1, Riok2, Igf2, Tmem229a, Zfp551, Aebp1, Boc, Zkscan5, Mtg2, Mtnap1, Sv2c, Neurl3, Plcg1,
Ebpl, Rbx1, Fhl3, Nckap1, Trim23, Lrrc4, Slc35g2, Ccdc28b, Ifih1, Smo, Myl1, Dlx3, Vav3, Ndufb6, Chrnb4, Hnrnpdl, Zkscan17, Ddah2, Pafah1b1, Kdm4a, Myl2, Slc25a1, Dusp3, Ubqln1, Bcl2l2,
Tle5, Rin1, Zfp553, G430095P16Rik, Mark4, Ptchd1as, Chmp3, Uckl1, Kdm1a, Slc35g1, Nme1, Gxylt2, Nucb1, Zfp532, Smim30, Ccnyl1, Pgap3, Fbxl7, Arhgef10l, Meis3, Gatd3a, Qtman, Cyp4f17, Ppox, Sptssb,
Clca1, Fam219a, Chp2, Camk2n1, Pdgfb, Cd320, Gypa, Nr4a2, Nfyb, Cbx7, Cdc42ep3, Gm10160, Aacs, Ovca2, Ankib1, Coq2, Acot2, Snap47, Cotl1, Ighmbp2, Csnk1g2, Gdf6, Ralgds, Ppp1r18, Aqp3,
Gaa, Slc17a7, Ctu1, Pkn3, Nfx1, Qser1, Cenpo, Nrros, Dnd1, Kcnh2, Pxt1, Wnt9a, 2310057M21Rik, Kif3a, Cysltr2, Hmbox1, Sat1, Gtf3c6, Pipox, Nsun4, Exo5, Vgll3, Tram1, Lmna, Cebpz,
Slc66a1, Klhl28, Atrx, Sp2, Sema3d, Nkx6-1, Zfp428, Naa35, Thoc1, Slc35a1, AY074887, Glyr1, Tubb2b, Recql, Chmp5, Ncoa2, Rab2b, Mlec, Rbm4, P2ry13, Taf9, Kiaa1522, Szrd1, Dlst, Micu1,
Ism2, Nipsnap1, Tro, Xrcc5, Mcl1, Spryd3, Rbm11, Dnai1, Zfp787, Lrrc42, Haus2, Zc3h15, Rexo1, Nck2, Pfdn5, Phactr4, Polr3k, Impdh1, Mrpl9, Hand1, Frem1, Senp3, Ube2k, Csf1, Btbd17,
Dot1l, Fpgt, Rtel1, Cfap45, Cfap53, Nrtn, Ncf1, Tiprl, Klhl4, Setx, Hgh1, C1ql4, Pou3f2, Pnpla2, Gid8, Qki, Gfra2, Abcg8, Snn, Plxnd1, Irf4, Alg10, Slc41a1, Serpina3n, Skic3,
Crybg2, Plgrkt, Mrpl17, Btbd2, Grin2a, Skida1, Usb1, Urm1, Psd3, Eva1b, Tomm7, Ythdf2, Orc4, Anp32b, Lmo7, Hcrtr1, Lgals7, Syf2, Bptf, Mocos, Klk9, Ube2f, Zfp473, Fbxo2, Fam131b,
Stn1, Gap43, Kif15, Fmnl1, Ncbp2as2, Vps9d1, Bsdc1, Snhg16, Gypc, Ptprg, Wdr4, Cenph, Atat1, Cic, Casd1, Apex1, Hivep3, Nmt1, Gm49342, Tcf24, Itpr3, Bcl2l1, Slc9b1, Pard6a, Cxcr4,
Arpc5l, Myadml2, Scly, Lrba, Gtf2h2, Rgs2, Pmf1, Zfp334, Nutm2, Tdrd7, Parl, U2surp, Mrpl1, Fos, Minar1, Rab1a, Tmub2, Eif4e2, Cimip2b, Ptprz1, Upk3a, Zfp57, Gata3, Tmem9, Ccnd3,
Dusp16, Med19, Gtf2h3, Maml3, Kif18b, Gpc1, Dennd4c, Scyl2, Agfg1, Hsd17b1, Hacd2, Tppp, Vps28, Gas1, Ndufs6, Slc18a3, Syt2, Pgpep1, Cox20, Podnl1, Akt3, Scara5, Plod1, Zfp286, Ppm1n,
Ehmt2, Tdrd5, Enah, Dennd4b, Nf2, Prlhr, Psma3, Tspan4, Slc38a7, Atp6v1g2, Rnd1, Eci2, Tmem109, Exoc3l4, Nudt17, Vsnl1, Rasal1, Ttc7, Ipcef1, Nr0b2, Pitpna, Bpifb1, Kremen1, Oaz2, Tuba4a,
Clip2, Mcm3, Hsbp1, Eefsec, Slc5a4a, Amacr, Calm2, Tlcd3b, Prr12, Tnpo1, Avpi1, Pitx3, Cep89, Pdcd4, Plekha2, Xpo5, Taf4, Slc35b3, Mrps12, Snrpd3, Prss44, Rimkla, Chrnb2, Zfp691, Ska3,
Leng8, Cenpt, Gm13274, Galr3, Fbxo5, Pidd1, Eef1e1, Alpl, Ca9, Arfgap1, Slc6a6, Xylt2, Srsf2, Coq8b, Coq4, Gdi1, Mroh1, Dnpep, Plekha5, Disp3, Slc25a51, Cpt2, Plekha8, Ctdspl2, Bnip3,
Drc10, Cst3, Tpr, Tcf7, Large2, Dhrs7, Nap1l1, Apex2, Atp5pb, Agrn, Fgf18, Mmp11, Pip4p2, Clstn2, H2ac8, Six5, Itpk1, Prmt5, Cacna2d2, Dnajb14, Atp8b4, Mex3d, A4galt, Dmd, Mageh1,
Dok5, Ptprd, AU015836, Tctn1, Pnpla8, Pik3cb, Adck5, Ghr, Dnajc28, Dnah17, Zkscan3, Naa16, Zmiz1, Gm9922, Vpreb1a, Dpp6, Vax1, Sap30l, St3gal2, Stk11, Zfp384, Atr, Adgrv1, Rhbdf2, Kcnip2,
Bcl7a, Chrm2, Tor3a, Ghsr, Cdc42bpa, Tor4a, Paqr8, Tnrc6c, Nup93, Kif2c, Rsf1, Sp5, Nod1, Rnf215, Pcdh9, Sigmar1, Hspa9, Dlgap5, Cyb5a, Slc6a5, Nelfa, Ccn3, Mapk8ip3, Prune2, Gnaq,
Xntrpc, Ncoa5, Trnt1, Abcb4, Trim12a, Tjp2, Acaca, Slc25a54, E130116L18Rik, Cpsf1, Gnptab, Tm7sf2, Plekhm2, Mttp, Zfp954, Arid1a, Ulk2, Peli1, Smc6, Gpr137b, Borcs8, Unc79, Ankrd16, Ehbp1, Micu2,
Brinp3, Ubl3, Heca, Psd4, Lrguk, G2e3, Rgs19, Rnf114, 9030612E09Rik, Irx2, Arid3b, Lin54, Slit3, Spire2, Hps5, Myo5b, Qsox1, Ptp4a2, Slc1a2, Enkd1, Fbl, Efemp2, Zfp637, Lemd2, Kdm4b,
Slc75a1, Dgki, Cacng6, Mterf4, Kctd19, Efna2, Srd5a1, Tssc4, Prdm14, Smim35, Zfp688, Stk35, Ammecr1, C130032M10Rik, Nrbp1, Mis18a, Zbtb34, Pld6, Wars1, Gykl1, Gmip, Smg8, Noc4l, Gfus, Get3,
Fbxo38, Shroom4, Adamts3, Dgkb, Lrig2, Ctsl, Adcy2, Igf2r, Gtf2e2, Lsm12, Abtb2, H3c1, Mtmr3, Eloa, Mocs3, Dao, Ca11, Gm9955, Scyl3, Gtf3a, Efcc1, Pitx1, Brd1, Trappc13, Foxa2,
Clcnka, Tnfrsf14, Zfp608, Maneal, Fbxo6, Ank1, Cripto, Gulp1, Txnrd2, Grb7, Vps26b, Rfx8, Slc25a19, Ipo4, Shb, Gm6899, Matcap1, Pcyox1, H1f0, Ecm1, Lamc2, Hoxc6, Pms2, Maged1, Slc44a1,
Trp53bp1, Slc1a6, Fbxo24, Vhl, Sf3a3, Ell, Ppp1r8, Arpc1b, Reep1, Zdhhc5, Dtnb, Zfp143, Zdhhc23, Nradd, Slc5a2, Phkb, Atad1, Rigi, Slc35e4, Sh2d7, Lyrm1, Gtf2a1l, Srp72, Atp6v1a, Itpa,
Tasp1, Tmem171, Jak3, Serpinb6a, Exosc10, Bag1, Gm20517, Ywhaq, Exosc4, Pmp22, Slc25a53, Nrg3, Trim63, Miip, Zfyve26, Phactr3, Cnot7, Pramel12, Dohh, Otop2, Dach1, Dcaf15, Tpp1, Eif1, Rdm1,
Foxn4, Snrpa, Ca12, Fzd10, Rara, Mdp1, Senp8, Fancg, Pdk2, Pi4ka, Ctbs, Ccdc106, Ankrd2, Tunar, Wnt16, Pdlim3, Qdpr, Proser3, Zfp516, Rora, Lgalsl, Inpp1, Rabgef1, Zbtb12, Ppp2r2c,
Spint1, Utp11, Zfp512b, Asap1, Ptpn21, Tmc6, Camk2a, Zfp664, Trib3, Myadm, Lrp6, Yeats4, Rbck1, Spc25, Dnajc14, Rap2a, Tfdp2, Cuedc1, Prkar2a, Vps33b, Dmxl1, Igdcc3, Mid1, Pold3, Zmat4,
Cdkn2a, Cope, Ccdc138, Tprn, Dab1, Aar2, Ipo11, Cpne8, Mtss2, Thbd, Vim, Slc9a1, Polr2h, Mrpl52, Baz1b, Reep4, Fgd5, Rnh1, Rbms2, Nr2f2, Ankrd9, Vps4b, Arhgef11, Adamtsl4, Lemd3,
Vmp1, Clec16a, Nde1, Clasp1, Cops6, Omt2b, 1700019A02Rik, Camsap2, Igf1, Fam169b, Rundc3b, Nfyc, Cep57l1, Szt2, Tmem39a, Ppp3r1, Cnnm1, Por, Ly6k, Fiz1, Hdlbp, Fam181a, Ubxn2b, Gab1, Mrpl21,
Ranbp6, Nup188, Tamm41, Nle1, Pltp, Zbtb41, Zfp451, Ints3, Odr4, Frat1, Tgds, Cacna1h, Prkch, Hnrnpl, Gnl3l, Mest, E230025N22Rik, Stkld1, Hrob, Slc1a4, Trpv5, Fbxo31, Pip5k1a, Cryga, Kcnk3,
Gmnn, Myo10, Snx25, Zfp488, Kxd1, S100a2, Tmem150c, Mga, Pabpn1, Nipal1, Ube2a, Spata31d1b, Galnt11, Abca8b, Kank2, Dhx30, Rars1, Smad2, Fxr1, Ptcra, Gdf11, Plekhm3, Cpxm1, Med21, Farp2,
Vcpip1, Grsf1, Pou2f2, Eddm13, Cdh2, Sf3b2, Smad5, Ypel4, Spry1, Fry, Apela, Sowahb, Cthrc1, Ephb3, Trim72, Itga1, Pfn2, Cr2, Casp7, Tle6, Mbtd1, Pcmt1, Malt1, Dtx3, Atosb,
Psmb1, Apol10b, Ints5, Cacng2, Sirpa, Plaa, Tent2, Ccm2l, Mks1, Apbb2, Maea, Pin4, Pdk4, Rbms1, Mex3a, Fgd1, Slc67a1, Cyp11a1, Rasl2-9, Flnc, Msi1, Defb42, Mus81, Emd, Uqcc4,
Lrrk2, Thsd7b, Map1s, Cisd1, Fstl1, Nipbl, 7530416G11Rik, 4933428G20Rik, Atg4b, Rbbp5, Prkaa1, Mrpl34, Kcnq3, Fau, Mov10, Aph1a, Ikbip, Inpp5a, Nudt22, Lsm14a, Tfeb, Evc, Dnai2, Krtcap2, Magee2,
Kcnip4, Zswim7, Gm20715, Mocs2, Duxbl1, Drc8, Clip1, Creb3, Arpc4, Creg1, Gm28053, Pnp2, Ift74, Luc7l2, Cald1, Srgap2, Cisd3, Mknk1, Mark3, Nploc4, Zscan25, C2cd3, Ppp6c, Pigf, Bicd1,
Mcam, Eln, Rab42, Igsf9, Efhd2, Bag4, Lrrc3, Zic5, Col7a1, Kcna6, Tmed7, Pih1d1, Pramel1, Pgbd5, Gpr68, Zfp605, Ccdc137, Agpat4, Col13a1, Pxylp1, Fam171a2, Zdhhc15, Fst, Hoxb9, Ccnl2,
Hspb2, Ggact, Dyrk1a, Naa38, Psmb7, Caskin1, B3gnt7, Fzr1, Metrn, Plcl2, Nectin4, Tigd3, Tal1, Gtpbp4, Psma5, Lmbrd1, Trim41, Zfp37, Apol8, Sfxn2, Tulp1, Ccdc63, Ecsit, Sertad3, Gm17455,
Spop, Col1a2, Npl, Gpr39, Slc35d2, Sspo, Csnk1e, Arl8b, Lmbrd2, Cspp1, Klhl10, Ino80d, Oxr1, Rfx4, Sec14l1, Nup153, Traj27, Nfat5, Edn1, Sim1, Traj9, Mpc2, Cyp26c1, Rassf7, Trim32,
Gabrb3, Lrrc18, Sarnp, Ccdc186, Tmed1, Adamts13, Pomgnt2, Ttc28, Cfap52, Fhl1, Trim66, Pdpr, Spats1, Ccser2, Plet1, Afmid, Ppp2ca, Ssu2, Slk, Bcan, Tmem203, Mea1, Dlx1, Crhr1, Zfp266,
Nkapl, Wwp1, Klf4, Nol9, Mkrn1, Cdh18, Lamp5, Itgb5, Isg20l2, Klhl18, Klf7, Hoxa2, Timp4, Pacsin2, Cnn1, Tmem89, Mov10l1, Cstf3, Dbp, Ipp, 2310009B15Rik, Tor1b, Zfpl1, Ptcd2, Pmm2,
Nrp2, Rab3gap2, Tmcc3, Nt5m, Pygm, A330017A19Rik, Whamm, Micall1, Paip2, Glra1, Slc27a1, Nsl1, Pip4k2a, Nudt14, Zfp2, Skic8, Atp2c2, Olfm3, Zmynd15, Fnbp1, Arl3, Aqp11, Prpsap2, Pard6b, Hes6,
Gja5, Trim37, Tec, Atp2c1, Ndufs8, Znrf1, Bnip2, Cdh24, Tmem116, Macir, Dennd10, Mbd6, Kifc5b, Prss16, Slc6a19, Bend4, Ccdc59, Dok6, Lrrc75a, Pde11a, Prtn3, Herc4, Wnk4, Ndufs3, Eme1,
Atp5mc1, Acyp2, Sac3d1, Alkbh5, Rgs14, Wdr59, Lrrc1, Mrpl22, Smarca4, Rnf20, Prelid3b, Hdgf, Taco1, Ccdc61, Rpp40, Jmjd1c, A930002H24Rik, Pan3, Ubap1, Myh7b, Lsg1, 2010315B03Rik, Arfgap2, Zfhx2, Rnf182,
Ppt2, Kntc1, Tdp2, Col8a1, Arih1, Pgam2, Mdk, Sarm1, Inhbb, Ccdc127, Tm9sf5, Pak6, Lsp1, Mphosph10, Selenbp2, Rbpj, Gm21992, Ttc9b, Fcgr3, Eeig2, Fam216a, Kdm5a, Bcap31, S100a6, Lbr,
Col24a1, Sos2, Vps37d, Zfp667, Mapk12, Zc3h7a, Hfm1, Kcnt2, St6galnac2, Azin1, Taf4b, Comtd1, Rnf31, Mrpl49, H2aj, A930033H14Rik, Zfp800, Rfesd, Ankrd35, Nsun7, Lbp, Arhgef5, Myl12a, Rhbdd2, Lmo3,
Hrc, Hps6, Tex12, Espnl, Bche, Paxip1, Cntnap3, Jmjd8, Sf3b4, Myo1b, Nr2f6, Otx1, Tanc1, Zranb3, Bbx, Ifitm7, Sfrp2, Slc25a22, Arl4a, Mtrex, Timm44, Piwil2, Golt1b, Ank, Asb6,
Grin1, Zcchc17, Mycbp2, Rnf208, Slc12a4, Ubr3, Erc2, Tatdn2, Nog, Cdc34, Trem2, Dynlt5, Pde1c, Trim27, Col27a1, Dhx32, Tcap, Pias4, Etfb, Tmem245, Egln2, Clock, Rpf1, Trim2, Klk10,
Arhgef26, Mrs2, 8030474K03Rik, Snrpf, Kif1a, Abca3, Mta3, T, Cntnap5c, Serp2, Orc3, Slc9a6, Stag1, Pnp, Cobll1, Cpa1, Ceacam18, Lrrc4b, Lrrtm3, Slc5a11, Cngb1, Cdk19, Ceacam19, Tmem164, Mobp,
Rnasek, Alg8, Mgat4e, Zfp36l3, Ipo9, Pcdhgc5, C1qtnf5, Nfrkb, Kpnb1, Mrm1, Nucb2, Gng8, Bola2, Afap1l1, Ucp2, Onecut2, Crocc, Gm3739, Ciao1, Ido1, Adamtsl2, Dnajc21, Cluh, Tkt, Sdr39u1,
Smim40, Klhdc10, Lat, Opa1, Fggy, Csf2, Iqsec2, Adra2b, Kbtbd4, Sec61b, Mrpl2, Mafb, Knl1, Tstd1, Mpzl2, Ppp1r21, Cd99l2, Cdadc1, Sema6a, Defb30, Ramac, Arhgef38, Kdf1, Cct7, Shmt1,
Fkbp14, Fbrsl1, Nek5, Dlgap3, Mesd, Ntf5, Atn1, Dnajb4, Nupr2, Bud23, Tmem209, Baz2b, Rps6kb2, Ak4, Cnp, Kcnh6, Git2, Hhex, Tbcd, Parvg, Nectin1, Dph1, Rnf44, Fbxo11, Tox2,
Cd300lg, A630095N17Rik, Lfng, Sgo2b, Dars1, Parvb, Rnf26, Haus3, Klf2, Rragc, Mphosph9, Sycp2l, Adgrl1, Lysmd3, Fer, Tgfbr1, Setbp1, Ncaph, Fgfbp1, Slc16a3, Scmh1, Zfp579, Bmpr1a, Ccin, Tars2,
Mpnd, Tmbim1, Lhx2, Zfp821, Slco4a1, Gpx4, Larp1b, Ccdc62, Gprc5a, Calcb, Limch1, Cox6b2, Ska2, Sh3bgrl, Slc13a2, Zfp92, Fam53b, Ubac2, Agxt, Wdr82, Ninj2, Ocln, Tmt1a, Itgal, Npm3,
Axl, Stra6, Ltbp1, Top6bl, Utp3, Niban2, Trex1, Adgrl2, Adamts10, Mpp2, Nt5c3b, Cib2, Nfe2l2, Etv3, Ltk, Midn, Mogs, Slc11a1, Usp33, Wdr45, Ltv1, Gm128, Adprhl1, Ccl5, Chd6,
Prps1, Nefl, Mospd2, Bace2, St6galnac6, Safb, Krt222, Slc16a10, Entpd1, Mmp2, Zbtb16, Pgap4, Qrich2, Rhox13, Zfp790, Cdr2, Foxp1, Rnf225, Pik3r5, Atp2b4, Sfn, Kcnk16, Nyap2, Prrg4, Hmga1,
Rpl34, Rnf8, Tnp2, Bmpr1b, Shroom3, Senp1, Cd8a, Fbxo15, Dcst1, Tnfrsf8, Exoc7, Tmx1, Ddb1, Ralgapa2, Ttc13, Naa20, Cgn, Pdia5, Trps1, Lat2, Foxn1, Ca8, Exoc3, Adamtsl3, Col6a5,
Atxn7l3b, Tspo, Nrf1, Slc30a3, Tyro3, Lrrc15, Gm3468, Ppp1r12b, Taf13, Vamp5, Pcdh11x, Tcf3, Bclaf1, Nrsn1, Rbbp6, Adgra1, Srrm2, Nckap5l, Ormdl2, Mto1, Hip1, Bub1b, Pde3a, Fzd5, Lrrc49,
Atp8a1, Akr1b8, Slc38a8, Zfp593os, Wdr35, Frat2, Sdccag8, Arfip1, Tmem126b, Rbm19, Ppcs, Kiss1, Mosmo, Plbd2, Abhd11, Crabp1, Cactin, Epo, Dlg5, Clstn1, Srf, Cdh10, Inafm1, Mllt3, Rnf146,
Tcf4, Egr1, H2bc4, Gsap, Ptcd3, Taf5l, Rhoh, Gan, Msl1, Tmem259, Akap10, Alox8, Hmgcll1, Ttc4, Necap2, Zdhhc17, Pcnx1, Zfp280b, Rnf214, Gemin4, Cryzl1, Usp29, Ubqln2, Mex3b, Dapp1,
Mettl5, Zfp207, Prss50, Brap, Dpp3, Gpr165, Tet2, Slc16a9, Gli1, Nudt8, Tln1, Ccdc92b, Chsy3, Slc30a10, Trh, Ears2, Dennd4a, Mxra8, Smim1, Trpm5, Lman1, Larp7, Trim68, Map10, Chrm1,
Btg2, Pclaf, Cep350, Zcchc7, Vcan, Abcg5, Gm7008, Myorg, Uba2, Mff, Nr3c2, Ublcp1, Ksr2, Nol12, Grb2, Trgv3, Arhgap27, Muc3a, Gal3st4, Erich4, Kcnmb4, Acad12, Irf5, Gapdhs, Cct2,
Fastkd3, Tfap2b, Mrc2, Tmem135, Tmcc2, Drd2, Madd, Atg2b, Vti1b, L3mbtl1, Ascc1, Gstt2, Vps37a, Wdr47, Far1, Anp32e, H1f9, Prkag2, F7, Dnm1, Grhl2, Tspan13, Igfbp4, Llgl2, Arxes2,
Acap1, Snx27, Htr2a, Aatk, Gnmt, Acss3, Has1, Ecel1, Dzip1, Arxes1, Cbl, Mat1a, Wdr76, Kcnt1, Tacr1, Psmd1, Id2, Fbxw8, Oaf, Snx12, Sec23b, Ankrd34c, Nckipsd, Cacna1e, Slc39a9,
Nck1, Gria2, Pde8a, Slc6a15, Foxn2, Tmem63a, Hmx3, Zmym2, Oser1, Slc16a14, Nadk2, Nsmaf, Kcnj3, Fbxo17, Aoc3, Selenoh, Bscl2, Pes1, Zfp106, Actl6b, Loxl1, Atxn7l3, Qprt, Rps6ka1, Farp1,
Nfkb1, Snf8, Slc12a6, Chmp4c, Ciao2a, Fbxl18, Ugt1a5, Lsm6, Gm20390, Tinagl1, Capn2, Kif21b, Bmp7, Zfp748, Dtx1, Ptprn2, Paqr9, Emb, Capza1, Cpeb1, Rab15, Egfl7, Dnmt1, Ak7, Rit1,
Alg11, Ugp2, Foxk1, Wfdc3, Map4k5, Polr3g, Samd4, Pbx2, Hspbap1, Nat8f2, Ttc5, Or10ak11, Cyhr1, Pde4b, Ccdc71, Ap1s3, Swsap1, Cd59a, Dctn5, Eya4, Eef2kmt, Gls, Tnfsf13b, Fam168a, Glod4,
Klf15, Rpp25, Son, Gcnt1, Dut, Glrx2, Trmt6, Acvrl1, Kmt2a, Rtca, Cacna1b, B9d2, Aaas, Zfp568, Epn1, Tbc1d24, Spns1, Gm3667, Lrp1, Otof, Mctp2, Dst, Dach2, Nxph4, Rdh5,
Mob3c, Sec22b, Gng13, H2ac4, S100pbp, Nolc1, Sim2, Akt2, Gldc, Sox21, Fam193b, Hectd3, Herc2, Gstm3, Egfem1, Shisa5, Prom2, Ralgps2, Rab30, Ptk7, Fam111a, S100a3, Zbtb25, Ssc4d, Mboat1,
Ggnbp2, Gbx1, Rnf121, Homer2, Hspa14, Slc30a2, Hdac8, Kmt5c, Tiparp, Rsl1d1, Pcbp4, Ttf1, Nsg2, Wtip, Klhl21, Bcl7c, Fam107a, Ccdc163, Taok1, Ebag9, Drg2, Smad6, Tspan1, Nfe2l1, Cd55,
Tnfrsf22, Zfp354c, Nbeal2, Or2z9, Cldn7, Trip10, Dgke, Ctdsp1, Ggps1, Pcm1, Dynlrb2, Shroom1, Aspscr1, Gm17387, Ube2m, Zrsr2, Syk, Chn1, Syn3, Dhtkd1, Slc67a2, Ptgr2, Tshz3, Api5, Fasl,
Topbp1, Tbx21, Jak2, Pomk, Chrng, Mc1r, Bend3, Lypla1, Slc46a3, Pitpnc1, Gm42674, Ccdc167, Htr3a, Krt9, Gpr156, Cd44, Tbc1d16, Itga5, Wdfy2, Zfp654, Cdon, Rhbdl1, Nr2e3, Trim3, Ebf4,
Hmx1, Rab34, Sumf2, Syne4, Dock9, Top3b, Emc10, St13, Rpsa, Cdin1, Rnf126, Ezr, Ccdc25, Mcts2, Mipep, Fndc3b, Entrep3, Kpna2, Grid2ip, Pdcd1, Gpr176, Lzts2, Gne, Sar1b, Cdan1,
Ggcx, Ager, Rasgrp1, Nsun2, Cep112, Parp6, Msantd3, Dlgap1, Kcna4, Pprc1, Aurkaip1, Gtf2a1, Lgals3bp, Alg1, Foxm1, Zfp638, Aasdhppt, Hpd, Ehmt1, Begain, Rbm33, Pou6f1, Fars2, Eml1, Hint2,
Pnpla1, P4ha1, Celf2, Otulin, Timeless, Sh2d6, Tm2d3, Fabp3, Isg20, Syde2, B430305J03Rik, Tmem80, F2, Stk17b, Socs7, Mical1, Gjb5, Acads, Zfp658, Pgpep1l, Hook2, Zscan2, Iah1, Tnfrsf1a, Cdk2,
Hdhd2, Raf1, Psmd3, Ncoa6, Slc25a23, Mgat4b, Mpv17, Irx3, Pkdrej, Desi2, Man2b2, Snip1, Pml, Grtp1, Bbs5, Sec24a, Plekhb1, Vgll2, Alkbh4, Tiam1, Akap17b, Ptp4a3, Cspg4, Zcchc18, Gngt2,
Rnase4, Hk1, Unc13d, Kcnc2, Bicdl1, Frmpd1, Usp24, Fbxo46, Lamtor4, Gm8237, Znhit2, Slc16a11, Polrmt, Thap2, Atp6v1e2, Creld1, Mogat1, Nup155, Cryge, Pld1, Amigo2, Sort1, Smchd1, Ptms, Kazn,
Mapk10, Xk, Rbpms, Prrx1, Chrdl2, Pradc1, Jag2, Taf6, Pcyt2, Noxo1, Gltpd2, Arpp21, Rcan1, P4ha2, Smg7, Grk3, Ppm1a, Disc1, Pax2, Rnaseh2a, Adss1, Ddb2, Fam187b, Fam3c, Per1,
Enho, Casc3, Hbegf, Glb1l, Polr3e, Tnpo2, Snx10, Ppp1r26, Fuca1, Tnni1, Prm3, Cnppd1, Pfkfb3, Tmbim4, Tgif1, Rnf123, Tnfaip6, Lpl, Cacfd1, Adnp, Snap25, Ifnlr1, Adamts4, Zfand1, Ccdc92,
Kdm5b, Arcn1, Mtif3, Polr2j, Ets1, Hpn, Tank, Baz2a, Me2, Arrb2, Eps15l1, Fam78b, Pja2, Cd24a, Tbx3, Bcorl1, Wdr55, Sugct, Epg5, Fxr2, Zfp575, Pcdhgb2, Mlst8, Crtac1, Gad1,
Tnfaip3, Timp3, Spcs3, Dbn1, Rab4b, Rps6kl1, Tmem106b, Ano4, Cbln1, AA474408, Ccnd1, Cdca2, Cep63, U2af1l4, Psmb2, Dock1, Synj2bp, Rere, Mat2b, Lrrc31, Dedd2, Naa10, Zfyve27, Ube2z, Rcc2,
Eif4g3, Srsf4, Mia3, Wdr81, Garin3, Dnajc11, Galk2, Gabarapl1, Vps72, Snx31, Anapc15, Jakmip1, Rars2, Sfta2, Cldnd1, Vegfc, Fbxl13, Vps26a, Slc44a3, Rnf185, Magoh, Htr1b, Mmp9, Cpne7, Ticam1,
Nol4l, Pcbd1, Stambpl1, Fibcd1, Hexim1, Fam91a1, Abhd16a, Rom1, Tbx20, Atp1a3, Kansl3, Tes, Gucd1, Orai1, Sanbr, Ddx17, Sowaha, Gstm1, Zyx, Trmt13, Gm13889, Trappc8, Vmn1r1, Ccdc12, Slc39a11,
Twf2, Pbld1, Notch3, Col5a3, Eps15, Pxdn, Adcyap1r1, Pecr, C1qtnf12, Ccdc43, Slc36a1, Kiaa0100, Gpd2, Arhgap33, Ago4, Prtg, Lyrm2, Med22, Myo9a, Tab1, Gm527, Usp19, Rhod, Pnpla6, Dclre1b,
Ssx2ip, Apoe, Cul4b, Hmg20a, 2310061I04Rik, Rrp8, Stard5, BC034090, Lynx1, Eif2ak3, Wbp1, Dapk2, Cxcl12, Fam20b, Ecpas, Klc1, Spata18, Ube2t, Chkb, Pank3, Mrpl3, Ddah1, Gm17606, Vldlr, Mrpl41,
Slc35g3, Zfp251, Cadm3, Rpia, Tnik, Oprd1, Ppp1r15a, Odad1, Ntn5, Ercc1, Dolk, Kcnc3, Zmym5, Chmp6, Phc3, Adcy10, Slc23a4, Ophn1, Tmem94, Nup54, Golga4, Nkx1-2, Scg3, Tmprss5, Mgst3,
Ppie, Zc3h10, Rspo4, Vcl, Svil, Zfp7, Eloc, Amt, Zfp521, Alg3, Hsd17b4, Rhobtb3, Ppme1, Fah, Zdhhc1, Mras, Agpat3, Plin2, Hoxa5, Cks2, Hoxd4, Bloc1s2, Isyna1, Slc30a1, Fitm1,
Sumo2, Ankrd52, Chrna7, Runx2, Rpl10, Rnf40, Spsb4, Cnpy1, Paip1, Surf4, Anapc13, Atp6v1g1, Anapc11, Mrps21, Grk5, Rplp0, Hspa4l, Tsc22d2, Cpt1c, Trim56, Kcnd3, Zfp804a, Pla2g12b, Atp11c, Tmem204,
Slc25a39, Chodl, Slc35f1, Dpm1, Tmed4, Lcor, Tesk2, Tomm22, Lpcat3, Iqcg, Rcor1, Carf, Miga2, Espn, Usp43, Rpl15, Mrpl57, Stx18, Slc30a9, Spef2, Slx4, Stat5a, Mob1a, Zfyve9, Grm2,
Map6, Cln6, Homer3, Amdhd1, Lefty2, Pkp3, Angpt1, Etnppl, Ighm, Nol3, Rab6b, Rabgap1, Zfp385a, Dr1, Dtx3l, Lypd1, Mcm3ap, Churc1, Prr14l, Sds, Tob1, Krt75, Gm10300, Dmap1, Ap3m1,
Arfgap3, Rab13, Pdzk1, Plce1, Spast, Dnaja1, Mlxip, Oard1, Pygo2, Scrt1, Ssrp1, Auts2, Elmo2, Zmym4, Vps35l, Pgr15l, Coro1c, Fanca, Ssmem1, Map3k7, Actr1b, Seh1l, Mbtps1, Fndc8, Keap1,
Spag8, Plekha4, Sv2a, Itsn2, Endod1, Sez6, Hrh3, Otud7a, Polr3gl, Rbbp9, Mylpf, Adgrb3, Ikzf5, Baiap3, P2ry2, Wipf2, Lrp3, Dhx38, Tmem198b, Snx33, C8g, Tmed9, Arhgap11a, Or4b1b, Scfd2,
Smim22, Atp1b2, Spata31, Meig1, Iars1, Ly6g6d, Rps23, Akap9, Rnf217, Notum, Ndufb11, Mrpl53, Flna, 9030624G23Rik, Ube2dnl2, Gnao1, Suclg2, Ric1, Lcn2, Zranb1, Jund, Exd2, Epha6, Erbb3, Flrt3,
Trabd2b, Neurl1a, Tnfaip8l1, Dctn3, Ash2l, Ube4b, Mcoln1, Mfsd2a, Osm, Stx6, Osr2, Rpap3, Wdr36, Cacna1a, Bckdhb, Dlg4, Hoxa9, Dhx40, Csf3r, Got1, Sertad2, Csrnp3, Rnps1, Emid1, Mcts1,
Surf6, Dvl2, Eng, Cep41, Zpbp, Kpna7, Cntnap2, Spag6, Scd1, Ly6e, Scn3b, Abhd10, Srcap, Aamp, Ang, Ccdc73, Muc1, Golt1a, St8sia3, Rbm20, Rpl37a, Naxd, Mat2a, Kansl2, Srpra,
Arhgap30, Tbcel, Pop5, Tbc1d31, Skor1, Tbx10, Tmem169, Fbxl21, Nnt, Atpaf1, Sirt1, B3galt1, Crygd, Etv4, Cyp4v3, Ddx10, Ndc1, Fxn, Txndc5, Pheta1, Spata45, Csgalnact1, Mypop, Tmem191, Inca1,
Dbf4, Kptn, Ssbp3, Sptb, Grip1, Antkmt, Dtd1, Haus8, Nus1, Ywhae, Mideas, Med1, Stum, Fcho1, Pdcd6, Slc37a3, Dock7, Arhgap20, Zfp260, Retreg2, Zfp35, Cyren, Stk39, Prdx1, Phgdh,
Dab2, Lbx1, Tnfrsf4, Epb41, Ccnb1ip1, Usp12, Armc8, Tfcp2, Rab25, Nptxr, Gabrr2, Twf1, Kif2a, Tns3, Ca10, Pcp2, Ntmt1, Abl2, 4930523C07Rik, Mcub, Prpsap1, Crb3, Cdc14b, Bst1, Klc2,
Trub2, Zbtb45, Rmdn3, En1, Cdc20b, Ppdpf, Dzip3, Zfr, Dyrk3, Prss8, Mad2l2, Ephb4, Ccnd2, Kat6b, Bola1, Nsun6, Cacul1, Arhgap42, Smpd3, Pgs1, Mef2c, Mybl2, Atp8b3, Tbc1d14, Lhx1,
Dmrtc2, Pde4c, Rras2, Ift80, Wnt1, Gpr63, Cyp2t4, Smco2, Trpm2, Magi3, Brd3, Ctnnd1, Cckbr, Adamts6, Kdsr, Mrps18a, Neurod1, Dnajb5, Coro1a, Marchf7, Hsp90b1, Rasa4, Slc30a7, Prr36, Barx2,
Col4a5, Gm49486, Ppp1r3d, BC016579, Spred3, Rbm7, Plekhg2, Psmd12, Zfp839, Ift56, Tcf7l2, N4bp1, Isca2, Deup1, Troap, Fscn3, Alg2, Ntn4, Brd10, Oxld1, Mettl27, Zscan20, Suds3, Zcchc2, Sel1l3,
Ccdc50, Amot, Tmem242, Rnf111, Tulp4, Irgq, Tc2n, Cdc45, Cops9, Gapdh, Fxyd5, Mysm1, Rsrp1, Styxl1, Men1, Vps41, Pfn1, Akirin2, Atrip, Pdcd5, Gabra3, Ptpn14, Zfyve16, Anxa3, Dhx29,
Cyp2s1, Spag17, Epcam, Tpp2, G6pc2, Ca4, Wfikkn2, Eif2d, Rbm25, Stx5a, Nadsyn1, Bdkrb2, Cbfa2t3, Tmem274, Tial1, Nwd1, Pacrg, Ppih, Dcaf12l2, Sqor, Tgfbr2, Cbx2, Zic4, Trmo, Susd3,
Ppic, Pacrgl, Rprml, Xxylt1, Ifrd2, Ankrd33, Agbl5, Zp3, Ddc, Primpol, Gm21981, Mcf2l, Mrnip, Tssk3, Xpc, Jpt1, Ap4m1, Psma2, Arid3a, Khdc1c, Slc7a3, 6330409D20Rik, Fbn2, Syne3, Zmym1,
Pnkp, Hes1, Smc5, Pou4f2, Zfp1, Fn3k, Slc25a16, Nek7, Nefh, Gm2897, Kcng4, Spty2d1, Gm5617, Cpd, Esam, Il19, Glis2, Yipf3, Alx3, Mtm1, Abhd13, Tmem117, Nacc2, Gal3st3, Btc,
Fam185a, B4galt6, Gpr20, Fbxo47, Zfp994, Papolg, Zfp948, Ripk2, Cul9, Myt1, Letm1, Cdk9, Gabrd, Foxo6, Pex1, Serf2, Spsb3, Xkr8, Slc39a13, Ndufa13, Tead3, Hormad2, Rab37, Dusp22, Gng3,
Ark2n, Marchf11, Nckap5, Zfx, Gpatch4, Slc52a3, Fam131a, Zfp322a, Esf1, Rsph10b, Meiosin, Dap3, Bmp2k, Pimreg, Cd68, Mapk7, Rin3, Slc38a6, Hes2, Swt1, Ccnk, Trpc3, Smim24, Rbm17, Tmem74b,
Peli3, Dse, 1700020L13Rik, Ppp1r14a, Prdm12, Anxa8, Hoxa1, Vdac1, Tbck, Svip, Phkg2, St6galnac5, Ca2, Thoc6, St7l, Mfap1a, Retn, Elovl3, Rasgef1a, Sytl1, Mrps16, Gabarap, Cpsf7, Flrt2, Bnc1,
Stc2, Tecpr1, Nlgn2

Transcription factor: Znf281 (zinc finger protein 281)
